# ESRRG (estrogen related receptor gamma)

Organism: Homo sapiens
Source: ChEA3 tissue library, pancreas
Content: genes co-expressed with the factor in samples of this tissue

Co-expressed genes (300):
PGR UNC79 HS6ST3 CSRNP3 HTR1F MTMR7 FGF12 MYO3A GRIA3 SOX5 CACNA1D ST8SIA3 SERPINA10 RGS7 FRRS1L APC CACNB2 TBC1D30 CYP4V2 MAPK10 TMEM178B WDFY3 DACH1 ENPP1 A1CF
MAP2 TMOD2 CHST9 NCAM1 GALNT13 STXBP6 NLGN1 PDE3B ENAM SCN3B FOXP2 ST18 ELL2 RAB3C SLC25A53 RAB3B PAK3 FAM135A SESN1 MYO16 ETFDH FAR2P2 JAKMIP2 SLC35F4 GRIK2
RGS17 FRY NRXN1 RNF150 EPB41L3 RNF180 PCDH17 SLC16A12 ENPP2 CNTN4 GNAI1 SERTM1 CEP126 AP3B2 KCNJ6 RTN1 ELAPOR1 CADPS PHYHIPL CLOCK DSCAM AC026369.1 ZKSCAN7 SLC16A9 KL
MIA2 PLPPR4 VSTM2A MAGI2 RCAN2 RAB3GAP2 MEIS2 CERKL SEMA6D SLC6A4 DTNA TMEM236 FAP VWA5A KCNAB1 SEMA3E ARFGEF3 KCND3 NOL4 KIF21A AKAP6 B3GALT2 STXBP1 NMNAT2 LCORL
NRCAM TMEM196 WNK3 ACVR1C PAX6 RCAN3 EYA3 ELAVL4 DIRAS2 LINGO2 ZNF641 RAB3IP SIM1 SOX6 MAP3K15 LRRC4 MARK1 ADGRG2 NYAP2 CPEB3 GRIA2 ZSWIM5 CLSTN2 UBR3 APH1B
ZFP3 RGPD6 CPNE4 RUNX1T1 LRRC49 PCDHA5 RALGAPA1 GABRB3 ATP9A ICA1L PCLO SNTG1 GALNT8 PRKCE SLC4A8 ZNF253 DLG2 SAR1B PDE8B KLHL42 PEG3 ETV1 RAPGEF4 SNAP25 PTGER3
LRRTM2 SRSF12 FNDC3A PLAGL1 TNKS SLC4A10 NPAS3 HCFC2 KCNC1 NBEA SEMA5A GPR75 SNX29 MAP1B ZNF626 FSD1L PPP4R4 SNAP91 RP11-407N17.3 RALGPS1 PIAS1 VLDLR AMMECR1LP1 KSR2 LONRF2
CREB3L2 PARM1 ANKRD17 HYDIN2 ASXL3 GNG4 NFASC SLC7A2 CA10 SLC7A14 CACNA2D2 PLCXD3 KCNMB2 OSBPL6 FMN2 SLC7A8 PRR14L ZDHHC21 PRLR PDK3 TMED8 HOOK1 CNTNAP5 TRIM2 GCH1
STK32A HMGCLL1 NAV1 SETBP1 KIAA0319 WDFY2 ZNF660 IRAK4 TNR ADGRG5 STXBP5L HADHAP1 PPP2R2B CNTN1 PCDHGA5 NHLRC2 EPC1 EPM2AIP1 PLPPR1 HOMEZ FAM167A CTXND1 STMN2 MLIP KCNIP1
INA PBX3 PDE4DIP VPS37A AP5M1 SNX13 KIF5A PAPPA2 TIMM10B ARHGEF9 RIMS2 STXBP5 CDH10 PLEKHA1 CHRNB2 RADX ZNF135 SCN3A RC3H1 LIG4 CTA-246H3.8 NAP1L5 MAP7 GPRASP3 GDAP1
SCG3 KIF5C ARMCX4 SAMD5 ANKH REV3L SPATA7 MTNR1B FRS2 PRLHR ST3GAL6 DOP1A CALM1 ZNF33A FITM2 RFX6 FAM135B IQSEC3 MYT1 TENM4 BBIP1 GPATCH2L LRP2BP DCAF10 CTTNBP2
PTPRT BRAF VPS13C ATOSA CSNK1G1 RORB RASGRF1 AKAP11 PCM1 PDZD8 MIGA1 KCNMA1 SPRED3 FGF14 ITPR1 ISL1 DICER1 SEC24D ZNF571 TENT5A UNC13A SEPTIN3 GAD2 CYP2C8 CNTN3
